Organism: Drosophila melanogaster
Source: FlyEnrichr library GO Biological Process GeneRIF Predicted zscore
Set type: genes predicted for the term from their co-expression with genes already linked to it

Genes (48):
- Bap170 (Brahma associated protein 170kD)
- bin3 (bicoid-interacting protein 3)
- BubR1 (Bub1-related kinase)
- CG3251 (uncharacterized protein)
- cmet (CENP-meta)
- cnk (connector enhancer of ksr)
- Dcr-1 (Dicer-1)
- dos (daughter of sevenless)
- E2f1 (E2F transcription factor 1)
- emb (embargoed)
- ena (enabled)
- Ge-1 (Ge-1)
- Iswi (Imitation SWI)
- kibra (kibra)
- Klp61F (Kinesin-like protein at 61F)
- koi (klaroid)
- kuz (kuzbanian)
- loco (locomotion defects)
- mei-41 (meiotic 41)
- mld (molting defective)
- mst (misato)
- ncd (non-claret disjunctional)
- Nsun2 (NOP2-Sun domain family, member 2)
- Nup154 (Nucleoporin 154kD)
- Nup214 (Nucleoporin 214kD)
- Pak3 (Pak3)
- pav (pavarotti)
- pds5 (precocious dissociation of sisters 5)
- pnt (pointed)
- PolH (DNA polymerase eta)
- POSH (Plenty of SH3s)
- Prosap (prosap)
- Rab35 (Rab35)
- Rap1 (Rap1 GTPase)
- RhoGAP18B (Rho GTPase activating protein at 18B)
- Rip11 (Rab11 interacting protein)
- scny (scrawny)
- scra (scraps)
- sktl (skittles)
- SMC1 (Structural maintenance of chromosomes 1)
- Spc105R (Spc105-related)
- Strica (Ser/Thr-rich caspase)
- Sym (Symplekin)
- ush (u-shaped)
- Vang (Van Gogh)
- wge (winged eye)
- yata (yata)
- zfh1 (Zn finger homeodomain 1)

Set: heart development (GO:0007507)
